cargo receptor activity
Xenopus laevis, Gene Ontology annotations

Binding specifically to a substance (cargo) to deliver it to a transport vesicle. Cargo receptors span membranes (for instance the plasma membrane or the endoplasmic reticulum membrane), binding simultaneously to cargo molecules and coat adaptors, to efficiently recruit the cargo molecules to nascent vesicles.

Identifier: GO:0038024
Parent terms: is a molecular_function
Child terms with annotated genes: transferrin receptor activity (2); scavenger receptor activity (11); ferritin receptor activity (1); COPII receptor activity (2)
Aspect: molecular function
Evidence codes: IEA electronic annotation

Genes annotated directly (1):
- lyve1.L (lymphatic vessel endothelial hyaluronan receptor 1 L homeolog): enables, IEA

Further genes annotated to more specific terms (16):
ackr4.L, endou.L, enpp1.L, enpp2.L, enpp2.S, megf6.L, megf6.S, scara5.S, scarb2.L, scarb2.S, scarf1.L, tex261.L, tex261.S, tfrc.L, tfrc.S, vtn.L
